Organism: Homo sapiens
Source: Harmonizome dataset Sanger Dependency Map Cancer Cell Line Proteomics
Set type: cell line
Association: gene-cell line associations by differential expression of genes across cell lines
Measurement: protein expression by mass spectrometry

Higher abundance (100):
AAK1, AMDHD2, ANXA5, AP1S2, ARF4, ARSA, ASPM, ATOX1, ATP6V1A, ATP6V1B2, ATP6V1G1, ATP6V1H, BRD2, C1orf198, CA8, CADM4, CALU, CAP2, CARHSP1, CD109, CEP170, CNP, CRYBG1, CSRP2, CYP24A1,
DBNL, DERA, EEA1, EIF2AK2, FKBP1A, FKBP7, GALNT2, GIPC1, GMPPB, GPNMB, GSN, HNMT, HPS5, HPYR1, IFIT1, IFIT3, KDM3B, KIAA1671, KIF23, LAP3, LIMD1, LMCD1, LPCAT2, LZTS1, MAGED2,
MAP2K2, MAP4, MAPK1, MAPK9, MARK2, MCAM, MED15, MID1, MYH10, NEMF, NGFR, OAS3, OFD1, PCIF1, PEA15, PGP, POLA1, POP4, PPP1R12BP1, PRDM15, PRNP, PYGB, QDPR, RIOK1, ROCK2,
SCAF1, SCAMP3, SCARB1, SEC24A, SERPINE2, SH3KBP1, SH3PXD2A, SLC1A4, SLC39A7, SLFN5, SNX3, SNX30, SORBS2, SPARC, STAT1, STAT2, STK10, SUFU, TBC1D24, TMEM263, TPM1, TRIM2, TUBB2A, VIP, ZKSCAN1

Lower abundance (99):
- ABCB7 (ATP binding cassette subfamily B member 7)
- ABCC4 (ATP binding cassette subfamily C member 4 (PEL blood group))
- ACIN1 (apoptotic chromatin condensation inducer 1)
- AKAP17A (A-kinase anchoring protein 17A)
- AKAP9 (A-kinase anchoring protein 9)
- ALDH5A1 (aldehyde dehydrogenase 5 family member A1)
- BAG2 (BAG cochaperone 2)
- BCLAF1 (BCL2 associated transcription factor 1)
- C20orf204 (chromosome 20 open reading frame 204)
- CBX1 (chromobox 1)
- CCAR1 (cell division cycle and apoptosis regulator 1)
- CD55 (CD55 molecule (Cromer blood group))
- CDC5L (cell division cycle 5 like)
- CDCA5 (cell division cycle associated 5)
- CDK12 (cyclin dependent kinase 12)
- CHERP (calcium homeostasis endoplasmic reticulum protein)
- CKAP2L (cytoskeleton associated protein 2L)
- CKB (creatine kinase B)
- CLIP2 (CAP-Gly domain containing linker protein 2)
- CNPY3 (canopy FGF signaling regulator 3)
- CPSF1 (cleavage and polyadenylation specific factor 1)
- DBR1 (debranching RNA lariats 1)
- DNAJC17 (DnaJ heat shock protein family (Hsp40) member C17)
- DUS2 (dihydrouridine synthase 2)
- FCF1 (FCF1 rRNA-processing protein)
- GAN (gigaxonin)
- GPATCH1 (G-patch domain containing 1)
- HDAC2 (histone deacetylase 2)
- HELZ (helicase with zinc finger)
- HMGN5 (high mobility group nucleosome binding domain 5)
- HNRNPF (heterogeneous nuclear ribonucleoprotein F)
- HNRNPK (heterogeneous nuclear ribonucleoprotein K)
- IFI27 (interferon alpha inducible protein 27)
- INPP5D (inositol polyphosphate-5-phosphatase D)
- IQSEC1 (IQ motif and Sec7 domain ArfGEF 1)
- ISCA1 (iron-sulfur cluster assembly 1)
- KAT7 (lysine acetyltransferase 7)
- KIF22 (kinesin family member 22)
- KRT2 (keratin 2)
- LDB1 (LIM domain binding 1)
- LONP1 (lon peptidase 1, mitochondrial)
- LRWD1 (leucine rich repeats and WD repeat domain containing 1)
- LYN (LYN proto-oncogene, Src family tyrosine kinase)
- MCM10 (minichromosome maintenance 10 replication initiation factor)
- MCUR1 (mitochondrial calcium uniporter regulator 1)
- MEPCE (methylphosphate capping enzyme)
- MESTP1 (mesoderm specific transcript pseudogene 1)
- MKLN1 (muskelin 1)
- MRPS24 (mitochondrial ribosomal protein S24)
- MSL1 (MSL complex subunit 1)
- MTERF3 (mitochondrial transcription termination factor 3)
- NCBP1 (nuclear cap binding protein subunit 1)
- NHP2 (NHP2 ribonucleoprotein)
- NIPBL (NIPBL cohesin loading factor)
- NSUN5 (NOP2/Sun RNA methyltransferase 5)
- NUDT2 (nudix hydrolase 2)
- PAIP2 (poly(A) binding protein interacting protein 2)
- PCNT (pericentrin)
- PLEKHG4B (pleckstrin homology and RhoGEF domain containing G4B)
- PLRG1 (pleiotropic regulator 1)
- PNPLA4 (patatin like domain 4, phospholipase and triacylglycerol lipase)
- POLRMT (RNA polymerase mitochondrial)
- PPHLN1 (periphilin 1)
- PRDX3 (peroxiredoxin 3)
- PRPF3 (pre-mRNA processing factor 3)
- PRPF38A (pre-mRNA processing factor 38A)
- PRPF4 (pre-mRNA splicing tri-snRNP complex factor PRPF4)
- PRPF40A (pre-mRNA processing factor 40A)
- RAB6B (RAB6B, member RAS oncogene family)
- RBKS (ribokinase)
- RBM17 (RNA binding motif protein 17)
- RBM22 (RNA binding motif protein 22)
- RBM39 (RNA binding motif protein 39)
- RBM42 (RNA binding motif protein 42)
- RIF1 (replication timing regulatory factor 1)
- RPS6KA1 (ribosomal protein S6 kinase A1)
- RRP7A (ribosomal RNA processing 7 homolog A)
- RUNX1 (RUNX family transcription factor 1)
- SDC1 (syndecan 1)
- SF3B6 (splicing factor 3b subunit 6)
- SGSH (N-sulfoglucosamine sulfohydrolase)
- SH3GLB2 (SH3 domain containing GRB2 like, endophilin B2)
- SMU1 (SMU1 DNA replication regulator and spliceosomal factor)
- SNIP1 (Smad nuclear interacting protein 1)
- SNX15 (sorting nexin 15)
- SOD2 (superoxide dismutase 2)
- SYNGR2 (synaptogyrin 2)
- SYTL4 (synaptotagmin like 4)
- TAF6 (TATA-box binding protein associated factor 6)
- TATDN1 (TatD DNase domain containing 1)
- TCIRG1 (T cell immune regulator 1, ATPase H+ transporting V0 subunit a3)
- TFAM (transcription factor A, mitochondrial)
- TOR2A (torsin family 2 member A)
- TREX1 (three prime repair exonuclease 1)
- U2SURP (U2 snRNP associated SURP domain containing)
- VMP1 (vacuole membrane protein 1)
- VPS33A (VPS33A core subunit of CORVET and HOPS complexes)
- WDR18 (WD repeat domain 18)
- WLS (Wnt ligand secretion mediator)

Set: Hs-939-T
cell line derived from Melanoma Tumour (Cell Model Passports, SIDM00663)
Link: https://cellmodelpassports.sanger.ac.uk/passports/SIDM00663
